Set: MARFANOID HABITUS AND INTELLECTUAL DISABILITY
Species: Homo sapiens
Database: Enrichr library ClinVar 2025
Set type: genes associated with a disease
Resource: https://www.ncbi.nlm.nih.gov/clinvar/

Genes (19):
NPPC, NFIB, LLGL1, BEGAIN, TAF1, CDK13, CHD3, NSD1, CREBBP, PAH, EHMT1, GABRA1, AMFR, NFIX, PNPLA6, SACK1H, ARID1B, SIDT1, TPCN2
